Organism: Homo sapiens
Source: Harmonizome dataset GO Cellular Component Annotations 2015
Set type: cellular component

Genes (10):
AHSP, CYB5R3, HBB, HBD, HBE1, HBG1, HBG2, HBM, HBQ1, HBZ

Gene set: hemoglobin complex
An iron-containing, oxygen carrying complex. In vertebrates it is made up of two pairs of associated globin polypeptide chains, each chain carrying a noncovalently bound heme prosthetic group. (Gene Ontology, GO_0005833)
Link: http://amigo.geneontology.org/amigo/term/GO:0005833
